positive regulation of protein targeting to mitochondrion (GO:1903955)
Homo sapiens, miEAA, GO Annotations indirect mature

microRNAs (577):
hsa-miR-6797-5p, hsa-miR-365a-3p, hsa-miR-7-1-3p, hsa-miR-181a-5p, hsa-miR-548ay-5p, hsa-miR-6874-3p, hsa-miR-4446-5p, hsa-miR-5584-5p, hsa-miR-676-5p, hsa-miR-155-3p, hsa-miR-4320, hsa-miR-4763-3p, hsa-miR-4665-5p, hsa-miR-526b-5p, hsa-miR-34a-3p, hsa-miR-20a-5p, hsa-miR-302a-5p, hsa-miR-190a-3p, hsa-miR-142-5p, hsa-miR-223-5p, hsa-miR-3168, hsa-miR-193b-3p, hsa-miR-3065-5p, hsa-miR-4714-5p, hsa-miR-520a-5p,
hsa-miR-548a-5p, hsa-miR-6864-5p, hsa-miR-7157-5p, hsa-miR-548h-3p, hsa-miR-6769a-5p, hsa-miR-7-2-3p, hsa-miR-5703, hsa-miR-6762-5p, hsa-miR-4425, hsa-miR-1185-5p, hsa-miR-548am-5p, hsa-miR-125a-5p, hsa-miR-122-5p, hsa-miR-6742-5p, hsa-let-7f-1-3p, hsa-miR-873-3p, hsa-miR-6826-3p, hsa-miR-574-5p, hsa-miR-519a-5p, hsa-miR-218-5p, hsa-miR-376a-3p, hsa-miR-491-5p, hsa-miR-342-3p, hsa-miR-664b-3p, hsa-miR-6732-3p,
hsa-miR-3617-3p, hsa-miR-548ad-5p, hsa-miR-7515, hsa-miR-6126, hsa-miR-7843-5p, hsa-miR-548aw, hsa-miR-939-3p, hsa-miR-6511a-5p, hsa-miR-3651, hsa-miR-7162-3p, hsa-miR-615-3p, hsa-miR-4724-3p, hsa-miR-6879-5p, hsa-miR-141-5p, hsa-miR-106a-5p, hsa-miR-518a-5p, hsa-miR-6867-5p, hsa-miR-516a-5p, hsa-miR-4495, hsa-miR-126-5p, hsa-miR-30a-5p, hsa-miR-1255a, hsa-miR-6849-5p, hsa-miR-6739-5p, hsa-miR-125b-5p,
hsa-miR-5010-5p, hsa-miR-452-5p, hsa-miR-429, hsa-miR-4723-5p, hsa-miR-1229-5p, hsa-miR-148b-5p, hsa-miR-577, hsa-miR-6806-3p, hsa-miR-9500, hsa-miR-579-3p, hsa-miR-4756-5p, hsa-miR-342-5p, hsa-miR-1303, hsa-miR-526b-3p, hsa-miR-6769b-5p, hsa-miR-4659a-3p, hsa-miR-6721-5p, hsa-miR-379-3p, hsa-miR-548ah-5p, hsa-miR-101-5p, hsa-miR-1249-5p, hsa-miR-128-3p, hsa-miR-486-3p, hsa-miR-4743-3p, hsa-miR-454-3p,
hsa-miR-6840-3p, hsa-miR-2682-5p, hsa-miR-300, hsa-miR-3189-3p, hsa-miR-4283, hsa-miR-4453, hsa-miR-136-5p, hsa-miR-3192-3p, hsa-miR-656-3p, hsa-miR-2117, hsa-miR-29c-3p, hsa-miR-200b-3p, hsa-miR-3132, hsa-miR-518e-5p, hsa-miR-205-3p, hsa-miR-7112-5p, hsa-miR-128-1-5p, hsa-miR-103b, hsa-miR-5591-5p, hsa-let-7b-3p, hsa-miR-29b-3p, hsa-miR-4687-5p, hsa-miR-128-2-5p, hsa-miR-6871-3p, hsa-miR-3125,
hsa-miR-519c-5p, hsa-miR-3920, hsa-miR-4652-3p, hsa-miR-196a-5p, hsa-miR-302e, hsa-miR-329-5p, hsa-miR-8054, hsa-miR-6788-5p, hsa-miR-6816-3p, hsa-miR-302d-3p, hsa-miR-4650-3p, hsa-miR-129-2-3p, hsa-miR-380-3p, hsa-miR-6777-3p, hsa-miR-1321, hsa-miR-16-2-3p, hsa-miR-8485, hsa-miR-942-5p, hsa-miR-5692a, hsa-miR-376c-3p, hsa-miR-19b-3p, hsa-miR-610, hsa-miR-500b-3p, hsa-miR-3937, hsa-miR-6862-3p,
hsa-miR-664a-5p, hsa-miR-182-3p, hsa-miR-3147, hsa-miR-5590-3p, hsa-miR-4688, hsa-miR-455-3p, hsa-miR-23a-3p, hsa-miR-4295, hsa-miR-548t-5p, hsa-miR-31-5p, hsa-miR-361-5p, hsa-miR-5195-5p, hsa-miR-5003-3p, hsa-miR-515-5p, hsa-miR-363-3p, hsa-miR-520c-3p, hsa-miR-20b-5p, hsa-miR-29a-5p, hsa-miR-26b-5p, hsa-miR-548m, hsa-miR-19a-3p, hsa-miR-197-5p, hsa-miR-148a-3p, hsa-miR-6870-3p, hsa-miR-4424,
hsa-miR-1343-5p, hsa-miR-3529-3p, hsa-miR-4266, hsa-miR-5692c, hsa-miR-4516, hsa-miR-4522, hsa-miR-17-5p, hsa-miR-3916, hsa-miR-3927-3p, hsa-miR-7154-3p, hsa-miR-98-3p, hsa-miR-7976, hsa-miR-5584-3p, hsa-miR-548ab, hsa-miR-1180-3p, hsa-miR-4674, hsa-miR-6504-3p, hsa-miR-505-3p, hsa-miR-188-3p, hsa-miR-661, hsa-miR-34b-5p, hsa-miR-221-3p, hsa-miR-4433a-3p, hsa-miR-203a-5p, hsa-miR-384,
hsa-miR-130b-3p, hsa-miR-3122, hsa-miR-548ap-5p, hsa-miR-3154, hsa-miR-4273, hsa-miR-4260, hsa-miR-6796-5p, hsa-miR-6893-5p, hsa-miR-377-5p, hsa-miR-3126-5p, hsa-miR-6127, hsa-miR-6809-3p, hsa-miR-122b-3p, hsa-miR-3666, hsa-miR-21-3p, hsa-let-7a-3p, hsa-miR-8055, hsa-miR-548b-5p, hsa-miR-93-5p, hsa-miR-500b-5p, hsa-miR-6806-5p, hsa-miR-185-3p, hsa-miR-3679-5p, hsa-miR-5682, hsa-miR-4489,
hsa-miR-4775, hsa-miR-551b-5p, hsa-miR-4531, hsa-miR-362-5p, hsa-miR-548f-5p, hsa-miR-6849-3p, hsa-miR-4659b-3p, hsa-miR-200c-3p, hsa-miR-8085, hsa-miR-4701-5p, hsa-miR-603, hsa-miR-6814-5p, hsa-miR-520g-3p, hsa-miR-1255b-5p, hsa-miR-873-5p, hsa-miR-10b-5p, hsa-miR-548bb-3p, hsa-miR-378g, hsa-miR-4267, hsa-miR-500a-5p, hsa-miR-527, hsa-miR-3190-3p, hsa-miR-7111-5p, hsa-miR-6743-5p, hsa-miR-186-5p,
hsa-miR-130a-3p, hsa-miR-6878-5p, hsa-miR-6733-5p, hsa-miR-548bb-5p, hsa-miR-141-3p, hsa-miR-3679-3p, hsa-miR-107, hsa-miR-29a-3p, hsa-miR-129-1-3p, hsa-miR-539-5p, hsa-miR-381-3p, hsa-miR-4434, hsa-miR-4762-3p, hsa-miR-523-5p, hsa-miR-4786-5p, hsa-miR-3913-5p, hsa-miR-410-3p, hsa-miR-6086, hsa-miR-6077, hsa-miR-148a-5p, hsa-miR-4528, hsa-miR-3681-5p, hsa-miR-585-5p, hsa-miR-518f-5p, hsa-miR-34a-5p,
hsa-miR-3151-5p, hsa-miR-548l, hsa-miR-6831-5p, hsa-miR-548d-5p, hsa-miR-4477a, hsa-miR-6818-5p, hsa-miR-6807-5p, hsa-let-7c-5p, hsa-miR-6870-5p, hsa-miR-4443, hsa-miR-939-5p, hsa-miR-1227-5p, hsa-miR-548y, hsa-miR-4319, hsa-miR-550a-3p, hsa-miR-4799-5p, hsa-miR-6883-5p, hsa-miR-5011-5p, hsa-miR-548z, hsa-miR-7159-5p, hsa-miR-296-3p, hsa-miR-6808-5p, hsa-miR-18a-5p, hsa-miR-10b-3p, hsa-miR-4657,
hsa-miR-1304-5p, hsa-miR-544b, hsa-miR-301b-5p, hsa-miR-4472, hsa-miR-4695-5p, hsa-miR-28-5p, hsa-miR-6731-5p, hsa-miR-519d-3p, hsa-miR-548ar-5p, hsa-miR-7854-3p, hsa-miR-548c-3p, hsa-miR-4437, hsa-miR-6875-5p, hsa-miR-548au-5p, hsa-miR-30c-5p, hsa-miR-6785-5p, hsa-miR-744-5p, hsa-miR-302a-3p, hsa-miR-6515-5p, hsa-miR-6508-5p, hsa-miR-5692b, hsa-miR-369-3p, hsa-miR-424-3p, hsa-miR-1228-3p, hsa-miR-503-5p,
hsa-miR-548g-5p, hsa-miR-6783-5p, hsa-miR-651-5p, hsa-miR-4781-5p, hsa-miR-93-3p, hsa-miR-195-3p, hsa-miR-8067, hsa-miR-299-5p, hsa-miR-4519, hsa-miR-877-3p, hsa-miR-548as-3p, hsa-miR-151a-3p, hsa-miR-15a-3p, hsa-miR-3928-5p, hsa-miR-4693-3p, hsa-miR-548ai, hsa-miR-6760-3p, hsa-miR-103a-3p, hsa-miR-32-5p, hsa-miR-548k, hsa-miR-6859-5p, hsa-miR-520c-5p, hsa-miR-6129, hsa-miR-126-3p, hsa-miR-3670,
hsa-miR-92a-3p, hsa-miR-301b-3p, hsa-miR-30c-1-3p, hsa-miR-7974, hsa-miR-542-5p, hsa-miR-149-5p, hsa-miR-520h, hsa-miR-3942-3p, hsa-miR-6854-5p, hsa-miR-372-3p, hsa-miR-16-5p, hsa-miR-1229-3p, hsa-miR-4639-5p, hsa-miR-6130, hsa-miR-548ag, hsa-miR-766-5p, hsa-miR-6882-5p, hsa-miR-101-3p, hsa-miR-652-5p, hsa-miR-765, hsa-miR-548w, hsa-miR-1-3p, hsa-miR-4722-5p, hsa-miR-561-3p, hsa-miR-6782-3p,
hsa-miR-374a-5p, hsa-miR-30b-5p, hsa-miR-4644, hsa-miR-324-5p, hsa-miR-6771-3p, hsa-miR-4802-5p, hsa-miR-6124, hsa-miR-1302, hsa-miR-548h-5p, hsa-miR-548ac, hsa-miR-3939, hsa-miR-6833-5p, hsa-miR-4666a-3p, hsa-miR-633, hsa-miR-3121-3p, hsa-miR-212-5p, hsa-miR-770-5p, hsa-miR-877-5p, hsa-miR-1301-3p, hsa-miR-526a-5p, hsa-miR-2052, hsa-miR-548as-5p, hsa-miR-767-5p, hsa-miR-6875-3p, hsa-miR-3646,
hsa-miR-1257, hsa-miR-6822-5p, hsa-miR-203a-3p, hsa-miR-888-5p, hsa-miR-6081, hsa-miR-449c-5p, hsa-miR-548c-5p, hsa-miR-4525, hsa-miR-548aq-5p, hsa-miR-6080, hsa-miR-2861, hsa-miR-324-3p, hsa-miR-920, hsa-miR-4678, hsa-miR-4790-3p, hsa-miR-4795-5p, hsa-miR-4779, hsa-miR-301a-5p, hsa-miR-27a-3p, hsa-miR-491-3p, hsa-miR-421, hsa-miR-6735-5p, hsa-miR-340-5p, hsa-miR-367-3p, hsa-miR-6830-3p,
hsa-miR-3605-5p, hsa-miR-520b-3p, hsa-miR-548av-5p, hsa-miR-2392, hsa-miR-1277-5p, hsa-miR-5187-5p, hsa-miR-6133, hsa-miR-4768-3p, hsa-miR-1910-3p, hsa-miR-3613-3p, hsa-miR-548aj-5p, hsa-miR-890, hsa-miR-6779-3p, hsa-miR-548x-5p, hsa-miR-4447, hsa-miR-182-5p, hsa-miR-595, hsa-miR-4330, hsa-miR-106b-5p, hsa-miR-4310, hsa-miR-548ba, hsa-miR-127-5p, hsa-miR-24-3p, hsa-miR-4306, hsa-miR-520e-3p,
hsa-miR-4510, hsa-miR-144-3p, hsa-miR-6799-5p, hsa-miR-4753-3p, hsa-miR-4298, hsa-miR-510-3p, hsa-miR-152-3p, hsa-miR-423-3p, hsa-let-7b-5p, hsa-miR-302b-3p, hsa-miR-3187-3p, hsa-miR-4538, hsa-miR-223-3p, hsa-miR-484, hsa-miR-3672, hsa-miR-4698, hsa-miR-4760-3p, hsa-miR-4632-5p, hsa-miR-302c-5p, hsa-miR-548d-3p, hsa-miR-493-3p, hsa-miR-4252, hsa-miR-1245b-3p, hsa-miR-4436b-3p, hsa-miR-5100,
hsa-miR-6823-5p, hsa-miR-7156-5p, hsa-miR-6894-5p, hsa-miR-98-5p, hsa-miR-5694, hsa-miR-548ae-5p, hsa-miR-200c-5p, hsa-miR-301a-3p, hsa-miR-4499, hsa-miR-520d-3p, hsa-miR-4733-5p, hsa-miR-4700-5p, hsa-miR-6871-5p, hsa-miR-548o-5p, hsa-miR-1468-3p, hsa-miR-522-5p, hsa-miR-4300, hsa-miR-520a-3p, hsa-miR-548az-5p, hsa-miR-6134, hsa-miR-4670-3p, hsa-miR-155-5p, hsa-miR-570-5p, hsa-miR-6864-3p, hsa-miR-302c-3p,
hsa-miR-4777-5p, hsa-miR-660-5p, hsa-miR-365b-3p, hsa-miR-3934-3p, hsa-miR-625-5p, hsa-miR-3611, hsa-miR-4328, hsa-miR-548i, hsa-miR-411-3p, hsa-miR-1286, hsa-miR-30c-2-3p, hsa-miR-5090, hsa-miR-590-3p, hsa-miR-30d-5p, hsa-miR-7847-3p, hsa-miR-525-5p, hsa-miR-4327, hsa-miR-4635, hsa-miR-92a-1-5p, hsa-miR-582-5p, hsa-miR-4491, hsa-miR-149-3p, hsa-miR-216b-5p, hsa-miR-200a-3p, hsa-miR-519b-5p,
hsa-miR-6750-5p, hsa-miR-3924, hsa-miR-214-3p, hsa-miR-548j-5p, hsa-miR-659-3p, hsa-miR-6825-5p, hsa-miR-4282, hsa-miR-940, hsa-miR-6499-3p, hsa-miR-181b-5p, hsa-miR-4794, hsa-miR-548ak, hsa-miR-376b-3p, hsa-miR-559, hsa-miR-3664-3p, hsa-miR-374b-5p, hsa-miR-6770-5p, hsa-miR-6516-5p, hsa-miR-6775-5p, hsa-miR-3153, hsa-miR-4761-3p, hsa-let-7a-5p, hsa-miR-218-1-3p, hsa-miR-6824-5p, hsa-miR-1207-5p,
hsa-miR-197-3p, hsa-miR-331-3p, hsa-miR-769-5p, hsa-miR-4739, hsa-miR-30e-5p, hsa-miR-373-3p, hsa-miR-4728-5p, hsa-miR-27b-3p, hsa-miR-552-5p, hsa-miR-4705, hsa-miR-4796-3p, hsa-miR-3609, hsa-miR-320a-3p, hsa-miR-25-3p, hsa-miR-6726-5p, hsa-miR-423-5p, hsa-miR-335-5p, hsa-miR-6845-5p, hsa-miR-518d-5p, hsa-miR-5698, hsa-miR-3675-5p, hsa-miR-5189-3p, hsa-miR-148b-3p, hsa-miR-588, hsa-miR-185-5p,
hsa-miR-1275, hsa-miR-3192-5p
